Organism: Escherichia coli K-12
Source: Gene Ontology annotations
Aspect: molecular function
Evidence codes: IBA biological aspect of ancestor; IDA direct assay; IEA electronic annotation; ISS sequence or structural similarity; NAS non-traceable author statement

Genes annotated directly (8):
- cas3: enables, IBA
- dbpA: enables, IDA PMID:9016593; IEA; IBA
- deaD: enables, IDA PMID:15196029; IDA PMID:17259309; IDA PMID:8552679; IEA; 1 more
- hrpA: enables, IEA; ISS PMID:7899078
- hrpB (RNA-dependent NTPase HrpB): enables, IEA
- rhlB: enables, IDA PMID:12181321; IDA PMID:15236960; IEA; IBA
- rhlE: enables, IDA PMID:15196029; IEA; IBA
- srmB: enables, IDA PMID:15196029; IDA PMID:19393667; IEA; IBA

Complexes and other annotated entities (1):
- RNA degradosome: enables, NAS PMID:29136196

Further genes annotated to more specific terms (1):
rnr

GO term: RNA helicase activity
Unwinding of an RNA helix, driven by ATP hydrolysis.
Identifier: GO:0003724
Synonyms: ATP-dependent RNA helicase activity
Parent terms: is a helicase activity; is a ATP-dependent activity, acting on RNA; is a catalytic activity, acting on RNA
Child terms with annotated genes: 3'-5' RNA helicase activity (3)
